LINC01828
Homo sapiens, Enrichr library lncHUB lncRNA Co-Expression

Set type: genes whose expression correlates most with the named gene across public RNA-seq samples
Resource: https://amp.pharm.mssm.edu/lnchub/

Genes (100):
- NAP1L5 (nucleosome assembly protein 1 like 5)
- TAGLN3 (transgelin 3)
- TSTD2 (thiosulfate sulfurtransferase like domain containing 2)
- DRD2 (dopamine receptor D2)
- GSTA3 (glutathione S-transferase alpha 3)
- CCDC184 (coiled-coil domain containing 184)
- PCSK1N (proprotein convertase subtilisin/kexin type 1 inhibitor)
- DDC (dopa decarboxylase)
- TMEM130 (transmembrane protein 130)
- ZFR2 (zinc finger RNA binding protein 2)
- CHRNB4 (cholinergic receptor nicotinic beta 4 subunit)
- DUSP26 (dual specificity phosphatase 26)
- TCEAL7 (transcription elongation factor A like 7)
- NEUROD4 (neuronal differentiation 4)
- RNASE11 (ribonuclease A family member 11 (inactive))
- EEF1A2 (eukaryotic translation elongation factor 1 alpha 2)
- PRCD (photoreceptor disc component)
- PHOX2B (paired like homeobox 2B)
- PKD1 (polycystin 1, transient receptor potential channel interacting)
- CFAP20 (cilia and flagella associated protein 20)
- MAB21L1 (mab-21 like 1)
- CELF6 (CUGBP Elav-like family member 6)
- NYAP1 (neuronal tyrosine phosphorylated phosphoinositide-3-kinase adaptor 1)
- TTC8 (tetratricopeptide repeat domain 8)
- HNRNPUL2-BSCL2 (HNRNPUL2-BSCL2 readthrough (NMD candidate))
- SCG5 (secretogranin V)
- NT5DC2 (5'-nucleotidase domain containing 2)
- TMEM63C (transmembrane protein 63C)
- TERF2IP (TERF2 interacting protein)
- EPHA8 (EPH receptor A8)
- SCG2 (secretogranin II)
- CHRNA3 (cholinergic receptor nicotinic alpha 3 subunit)
- PAK3 (p21 (RAC1) activated kinase 3)
- BEX1 (brain expressed X-linked 1)
- NTRK1 (neurotrophic receptor tyrosine kinase 1)
- HCRTR2 (hypocretin receptor 2)
- EML5 (EMAP like 5)
- DBH (dopamine beta-hydroxylase)
- PRLHR (prolactin releasing hormone receptor)
- TCEAL6 (transcription elongation factor A like 6)
- BAIAP3 (BAI1 associated protein 3)
- KCNH5 (potassium voltage-gated channel subfamily H member 5)
- TMIE (transmembrane inner ear)
- CDH18 (cadherin 18)
- MAB21L2 (mab-21 like 2)
- TH (tyrosine hydroxylase)
- CDK5R2 (cyclin dependent kinase 5 regulatory subunit 2)
- SHC1 (SHC adaptor protein 1)
- PCBP3 (poly(rC) binding protein 3)
- INSM2 (INSM transcriptional repressor 2)
- HAND2 (heart and neural crest derivatives expressed 2)
- CYP11A1 (cytochrome P450 family 11 subfamily A member 1)
- MAP6 (microtubule associated protein 6)
- CALY (calcyon neuron specific vesicular protein)
- UNC5A (unc-5 netrin receptor A)
- DLK1 (delta like non-canonical Notch ligand 1)
- HCN1 (hyperpolarization activated cyclic nucleotide gated potassium channel 1)
- LIN7B (lin-7 cell polarity scaffold B)
- GPRASP1 (G protein-coupled receptor associated sorting protein 1)
- APLP1 (amyloid beta precursor like protein 1)
- PRPH (peripherin)
- RALYL (RALY RNA binding protein like)
- TAFA3 (TAFA chemokine like family member 3)
- CELF3 (CUGBP Elav-like family member 3)
- CHGB (chromogranin B)
- L1CAM (L1 cell adhesion molecule)
- CHGA (chromogranin A)
- MAPRE3 (microtubule associated protein RP/EB family member 3)
- FAM162B (family with sequence similarity 162 member B)
- RAB3C (RAB3C, member RAS oncogene family)
- RIPPLY2 (ripply transcriptional repressor 2)
- KCNH2 (potassium voltage-gated channel subfamily H member 2)
- NSMCE3 (NSE3 component of SMC5/6 complex)
- TMEM179 (transmembrane protein 179)
- FEV (FEV transcription factor, ETS family member)
- CAMK4 (calcium/calmodulin dependent protein kinase IV)
- PENK (proenkephalin)
- GRAMD1B (GRAM domain containing 1B)
- SEZ6L2 (seizure related 6 homolog like 2)
- GPR22 (G protein-coupled receptor 22)
- SPEG (striated muscle enriched protein kinase)
- DGKK (diacylglycerol kinase kappa)
- GNRHR (gonadotropin releasing hormone receptor)
- INA (internexin neuronal intermediate filament protein alpha)
- QDPR (quinoid dihydropteridine reductase)
- PROKR1 (prokineticin receptor 1)
- CPLX2 (complexin 2)
- AKAIN1 (A-kinase anchor inhibitor 1)
- RUNDC3A (RUN domain containing 3A)
- SYP (synaptophysin)
- TMOD1 (tropomodulin 1)
- DDX24 (DEAD-box helicase 24)
- FAM163B (family with sequence similarity 163 member B)
- BSCL2 (BSCL2 lipid droplet biogenesis associated, seipin)
- TLX2 (T cell leukemia homeobox 2)
- RIMBP2 (RIMS binding protein 2)
- NLRP1 (NLR family pyrin domain containing 1)
- PHOX2A (paired like homeobox 2A)
- SLC6A2 (solute carrier family 6 member 2)
- INSM1 (INSM transcriptional repressor 1)
